platelet-activating factor acetyltransferase activity
Canis lupus familiaris, Gene Ontology annotations

Catalysis of the reaction: 1-radyl-2-acyl-sn-glycero-3-phospholipid + 1-alkyl-2-acetyl-sn-glycero-3-phosphocholine = 1-alkyl-2-lyso-sn-glycero-3-phosphocholine + 1-radyl-2-acetyl-sn-glycero-3-phospholipid.

Identifier: GO:0047179
Synonyms: PAF acetyltransferase activity
Parent terms: is a acetyltransferase activity
Aspect: molecular function
Evidence codes: IBA biological aspect of ancestor; IEA electronic annotation

Genes annotated directly (3):
- PAFAH1B3 (platelet activating factor acetylhydrolase 1b catalytic subunit 3): enables, IBA; IEA
- PAFAH1B2 (platelet activating factor acetylhydrolase 1b catalytic subunit 2): enables, IBA; IEA
- A0A8I3PDT2: enables, IEA
